Relations of Homo sapiens MTMR11 in MSigDB transcription factor motif sets, through Pathway Commons

MTMR11 has its expression controlled by AR; HNF1A; HSF1; ONECUT1; POU2F1; POU3F2; RUNX1; RUNX2; STAT5A; STAT6; ZEB1.